GO term: protein kinase activator activity
Species: Macaca mulatta
Database: Gene Ontology annotations
Description: Binds to and increases the activity of a protein kinase, an enzyme which phosphorylates a protein.
Identifier: GO:0030295
Parent terms: is a kinase activator activity; is a protein kinase regulator activity
Child terms with annotated genes: protein tyrosine kinase activator activity (28); protein serine/threonine kinase activator activity (72)
Aspect: molecular function
Evidence codes: IBA biological aspect of ancestor; IEA electronic annotation

Genes annotated directly (4):
- GPRC5B (G protein-coupled receptor class C group 5 member B): enables, IBA; IEA
- RGCC (regulator of cell cycle): enables, IEA; IBA
- STK11 (serine/threonine kinase 11): enables, IEA; IBA
- EPO (erythropoietin): enables, IBA; IEA

Genes annotated directly: enables, IEA (19):
PDE8A, RPTOR, NEK9, AJUBA, TOM1L1, MT3, INSR, CAB39, MAP2K1, PIK3CA, RHEB, WNT11, MAP3K20, STRADA, WNK1, PRKAG2, SPDYA, DBF4B, NCKAP1L

Genes annotated directly: enables, IBA (13):
CIMAP3, RPLP1, MOB3C, GPRC5A, GPRC5D, LOC713991, F6SLK3, MOB1A, MOB3B, GPRC5C, MOB3A, MOB2, F7HNN5

Further genes annotated to more specific terms (94):
A0A1D5QE29 A0A5F8A6W3 ABL1 ADIPOQ AFAP1L2 AGRN ALK ALKAL1 ALKAL2 ALS2 ANGPT4 AREG AXIN1 BTC CAB39L CALM1 CALM2 CALM3 CCDC88A CCL5 CCNB1 CCND1 CCND2 CCND3 CCNK
CCNT1 CCNT2 CCNYL1 CD40LG CDK5R1 CDK5R2 CKS1B CKS2 CNOT12 DAB2IP DAZAP2 DBF4 DDX3X DELE1 DGKQ EGF EGFR ERBB3 ERCC6 EREG ETAA1 FAM20A FERMT2 GCN1 GREM1
GRM5 HBEGF HTR2A IGF2 IQGAP1 LOC114672614 LOC114674380 LOC114674388 LOC700258 LOC704495 LOC715684 LTF LTK MAP2K2 MAP3K12 MAP3K13 MAPRE3 MLST8 MNAT1 MTCP1 NBN NRG1 PAK2 PARP16 PARP8
PKM PRKCD RAD50 RHEBL1 RICTOR SAMD15 SAV1 SLC27A1 SPRY2 STAP1 STRADB TAB1 TCL1A TCL1B TGFB1 TIGAR TOPBP1 TPX2 VEGFA
